# sexual reproduction (GO:0019953)

Organism: Mus musculus
Source: miEAA, GO Annotations indirect mature

microRNAs (13):
mmu-miR-106b-5p mmu-miR-17-5p mmu-let-7b-5p mmu-miR-223-3p mmu-miR-376b-3p mmu-miR-20a-5p mmu-miR-93-5p mmu-miR-124-3p mmu-miR-181a-5p mmu-miR-106a-5p mmu-miR-125a-5p mmu-miR-122-5p mmu-miR-125b-5p
